Organism: Homo sapiens
Source: Harmonizome dataset GeneRIF Biological Term Annotations
Set type: biological term
Association: gene-biological term associations from literature-supported statements describing functions of genes
Measurement: association by literature curation

Genes (467):
ID1, WNT1, TSPYL2, SPARC, MIR625, CRISP3, DNMT1, BGN, BCL2, TGFB1, TNF, NUMA1, MIR106B, CEBPE, EBAG9, TGFBR1, ANGPT2, RHOA, CDKN1A, RGL2, SIRT1, PTEN, RGS5, PROZ, PNPLA3,
CYP19A1, STAT3, CDKN1B, MIR127, HIC1, CCP110, CXCL13, G6PD, PIN1, ZNF148, CCNA2, TGM2, HOXA11, MMP1, CNR1, RPA1, ESR2, HDGF, KRT18, ZEB2, MUC16, MIR205, LIMK1, CASP8, ERGIC2,
MUC1, IL1R1, MIR182, MIR30D, FGF2, CD47, SULF2, MIR155, VAV1, MIR149, SMURF2, SOX2, MMP2, CDC6, DLL4, S100P, FAM110C, STAR, MAPK1, HGF, SNAI2, AHSG, LOXL1, FOXA2, CASP9,
CXCL8, MIR429, WNK1, RBMY1A1, XIAP, PIK3CA, KEAP1, POLB, CASP10, CELF1, ODAM, CD9, CAT, NOTCH1, AURKA, MIR10B, PSIP1, KRT8, MVP, NANOG, ELAVL1, PGR, UPF1, IL17A, EBF1,
KIF23, VHL, SRC, DRD2, WNT3A, DNMT3B, CCL11, TIMP1, SFRP5, PLD2, CAV1, IL15, OLFM4, MIR21, EGR1, KMT2D, SFRP1, FHL2, TBL1XR1, SPAG9, AGR2, SELE, NOS2, HSP90AA1, FGF4,
FOXP3, TLR2, SMN1, CFLAR, HIF1A, CDH8, LPXN, SIM2, RCOR2, IL18, GREB1, IL4, ARHGAP5, F2RL1, SMARCA4, CHRNA7, LATS1, POMC, KAT7, WFDC1, GORASP1, TSC1, GALNT7, NIN, OLFM1,
SERPINB9, MDM2, FLT1, EGFR, IGF1, AR, BBS4, TARDBP, AGER, VEGFA, DNMT3A, MT3, AQP9, IRS1, SAMD9, PCSK2, PSMB5, INHA, CASR, PARM1, HEPACAM, CCL21, AIRE, CDC42, GHRH,
UCP1, CMTM5, BMP2, KIF2C, RUVBL2, ERBB2, RAD51, ITGA2, LGALS2, AXIN1, KDM1A, MSH2, CPT1B, F7, AFF4, ITGA5, MNX1, EPOR, TYMS, ZEB1, NFKBIA, ADM, NKX2-1, NFKB1, CST6,
NCOA1, ABCD2, SFRP4, AKT1, SERPINA10, RUNX1, SMAD4, NFATC1, IKZF1, MIR125A, PML, MIR20A, FOXM1, IL22, CLDN3, PCDH10, NFE2L2, S100A4, ADAM12, DROSHA, JAK2, MIF, CCL2, MIR375, PTH,
HMG20A, FMOD, APOE, IL1B, HAVCR2, SQSTM1, TM4SF5, CRIPTO, MIR433, MIR133B, EDN1, RHOBTB2, NCOA2, SNCA, CXCL12, MIR329-1, ITGB1, VLDLR, TFPI2, CLU, MIR27A, WWOX, SYNE2, HMGA2, FSHR,
SFRP2, NR2F2, TSPY1, CDK1, GAK, ABCA8, AGRP, APC, CLDN18, HTT, PARP1, CDH5, GNAS, MIR497, BRCA1, CTNNB1, FBXO31, HESX1, COIL, HSD17B2, IKZF2, USP11, ESR1, KDM5B, DSG1,
TP73, POU5F1, MAP4, F3, MIR622, ANXA13, MIR93, PTGS2, FAM110B, LGALS1, KMT2A, HPSE, CDH1, YAP1, LAMC2, CCNG2, BMPR1A, RUNX2, CCL5, B3GNT7, MIR410, OPN4, CDKN2A, STK11, MIR195,
ST18, FOLH1, CXCR5, EIF4E, COL6A1, NR4A1, PI3, ATP5F1B, RGS3, ATOH1, HLF, MAPK8, SULF1, RAB2A, ABCC6, CDX2, LIF, MIR1-1, CKB, GALNT3, CCND3, SPP1, CCNB1, TNFSF13, CGB3,
CLDN4, TNFSF10, ITGB3, NEWENTRY, IRF5, ARRB2, TCF7L2, FAAH, PSMD14, MLLT11, RXRA, MEOX2, P2RY1, IL10, BANF1, SATB2, PFKFB3, BAX, MIR200C, PROKR2, MIR31, BIN1, MYH9, ING1, MDM4,
PKD1L2, TSC2, EZH2, HGS, ATR, ENPP1, E2F1, IER2, HOXA10, PRC1, GNA15, ETV6, LASP1, PGF, SLPI, MIR494, MIR27B, WNT5A, SLC15A1, NODAL, CXCR1, TERC, MGP, INHBA, RRM2B,
KCNE3, AGO2, IL1R2, MRGPRX2, FOXO1, ADIPOQ, RGS2, HEXIM1, AGAP2, SSTR2, DKK3, F2R, CBX8, FGFR3, BIRC5, SGO1, IDH1, BRAP, MIR192, MIR18A, MFF, KLF4, BSG, SCN5A, DIRAS3,
TP53, NUP98, RARB, IGF2BP1, BCAR4, NEURL4, PRKCQ, TACR1, HTRA1, TAL1, CADM1, RGS4, CKM, SCGB1D2, TP53INP1, LSINCT5, UBIAD1, ID2, RBM14, IGF1R, STK17B, POSTN, MIR133A1, CHST4, USP2,
MIR34A, CALCA, TERT, RAD21, CITED1, HLA-G, NEUROG3, LINCMD1, HSPB1, TRO, CCNE1, MIR30B, NEDD4L, COL3A1, MYC, GUCY2C, PROK1, PLK1, SNAI1, HMGB1, SSTR5, MET, ITCH, SERPINB6, SHH,
CEBPA, AICDA, TWIST1, CDC25C, ADAM17, GEN1, AKAP8, NEK6, RTN3, PROKR1, MMP9, PLD1, CCND1, RAB9A, IL6, LRP8, CHUK

Set: ectopic
